# ANKRD11

Organism: Homo sapiens
Source: Harmonizome dataset NURSA Protein-Protein Interactions
Set type: interacting protein
Association: protein-protein associations by co-occurrence of proteins in complexes recovered using IP-MS
Measurement: protein complex by immuno-precipitation followed by mass spectrometry

ankyrin repeat domain 11. This locus encodes an ankryin repeat domain-containing protein. The encoded protein inhibits ligand-dependent activation of transcription. Mutations in this gene have been associated with KBG syndrome, which is characterized by macrodontia, distinctive craniofacial features, short stature, skeletal anomalies, global developmental delay, seizures and intellectual disability. Alternatively spliced transcript variants have been described. Related pseudogenes exist on chromosomes 2 and X. [provided by RefSeq, Jan 2012] (NCBI Entrez Gene Database, 29123)

Genes (2):
- TRIM39 (tripartite motif containing 39)
- MAP4K4 (mitogen-activated protein kinase kinase kinase kinase 4)

Link: http://www.ncbi.nlm.nih.gov/gene/29123
